Organism: Homo sapiens
Source: Harmonizome dataset DisGeNET Gene-Disease Associations
Set type: disease
Association: gene-disease associations curated from genetic association studies
Measurement: genetic association by data aggregation from genome-wide association and other genetic association studies

Genes (27):
AKR1B10, ALG1, BDNF, CAMK4, CCK, CHPT1, CHRNA4, CNR1, CRH, CRHBP, DHDDS, DRD2, DRD4, FAAH, FKBP5, GAL, GALR1, IFNG, IL1B, LOC105371045, NF2, OPRK1, OPRM1, P2RX4, PPARG,
SESN2, TNF

Gene list: Nicotine Withdrawal
Link: https://www.disgenet.org/browser/0/1/0/C0028047
